Organism: Homo sapiens
Source: Harmonizome dataset HMDB Metabolites of Enzymes
Set type: metabolite
Association: protein-metabolite associations by manual literature curation
Measurement: association by literature curation

Genes (77):
- ABCB4 (ATP binding cassette subfamily B member 4)
- APOA5 (apolipoprotein A5)
- ARFGAP1 (ARF GTPase activating protein 1)
- ATP10A (ATPase phospholipid transporting 10A (putative))
- ATP10B (ATPase phospholipid transporting 10B (putative))
- ATP10D (ATPase phospholipid transporting 10D (putative))
- ATP11A (ATPase phospholipid transporting 11A)
- ATP11B (ATPase phospholipid transporting 11B (putative))
- ATP11C (ATPase phospholipid transporting 11C (ATP11C blood group))
- ATP8A1 (ATPase phospholipid transporting 8A1)
- ATP8A2 (ATPase phospholipid transporting 8A2)
- ATP8B1 (ATPase phospholipid transporting 8B1)
- ATP8B2 (ATPase phospholipid transporting 8B2)
- ATP8B3 (ATPase phospholipid transporting 8B3)
- ATP8B4 (ATPase phospholipid transporting 8B4 (putative))
- ATP9A (ATPase phospholipid transporting 9A)
- BDH1 (3-hydroxybutyrate dehydrogenase 1)
- CEPT1 (choline/ethanolamine phosphotransferase 1)
- CHKA (choline kinase alpha)
- CHPT1 (choline phosphotransferase 1)
- CLC (Charcot-Leyden crystal galectin)
- LCAT (lecithin-cholesterol acyltransferase)
- LPCAT1 (lysophosphatidylcholine acyltransferase 1)
- LPCAT2 (lysophosphatidylcholine acyltransferase 2)
- LPCAT3 (lysophosphatidylcholine acyltransferase 3)
- LRAT (lecithin retinol acyltransferase)
- LYPLA1 (lysophospholipase 1)
- LYPLA2 (lysophospholipase 2)
- MOGAT2 (monoacylglycerol O-acyltransferase 2)
- PCTP (phosphatidylcholine transfer protein)
- PCYT1A (phosphate cytidylyltransferase 1A, choline)
- PCYT1B (phosphate cytidylyltransferase 1B, choline)
- PEBP1 (phosphatidylethanolamine binding protein 1)
- PEBP4 (phosphatidylethanolamine binding protein 4)
- PEMT (phosphatidylethanolamine N-methyltransferase)
- PITPNA (phosphatidylinositol transfer protein alpha)
- PITPNB (phosphatidylinositol transfer protein beta)
- PITPNM1 (phosphatidylinositol transfer protein membrane associated 1)
- PITPNM2 (phosphatidylinositol transfer protein membrane associated 2)
- PITPNM3 (PITPNM family member 3)
- PLA2G10 (phospholipase A2 group X)
- PLA2G12A (phospholipase A2 group XIIA)
- PLA2G12B (phospholipase A2 group XIIB)
- PLA2G15 (phospholipase A2 group XV)
- PLA2G1B (phospholipase A2 group IB)
- PLA2G2A (phospholipase A2 group IIA)
- PLA2G2C (phospholipase A2 group IIC)
- PLA2G2D (phospholipase A2 group IID)
- PLA2G2E (phospholipase A2 group IIE)
- PLA2G2F (phospholipase A2 group IIF)
- PLA2G3 (phospholipase A2 group III)
- PLA2G4A (phospholipase A2 group IVA)
- PLA2G4B (phospholipase A2 group IVB)
- PLA2G4C (phospholipase A2 group IVC)
- PLA2G4D (phospholipase A2 group IVD)
- PLA2G4E (phospholipase A2 group IVE)
- PLA2G4F (phospholipase A2 group IVF)
- PLA2G5 (phospholipase A2 group V)
- PLA2G6 (phospholipase A2 group VI)
- PLB1 (phospholipase B1)
- PLCD3 (phospholipase C delta 3)
- PLD1 (phospholipase D1)
- PLD2 (phospholipase D2)
- PLD3 (phospholipase D family member 3)
- PLD4 (phospholipase D family member 4)
- PLD6 (phospholipase D family member 6)
- PLSCR1 (phospholipid scramblase 1)
- PLSCR2 (phospholipid scramblase 2)
- PLSCR3 (phospholipid scramblase 3)
- PLSCR4 (phospholipid scramblase 4)
- PLSCR5 (phospholipid scramblase family member 5)
- PLTP (phospholipid transfer protein)
- PNPLA6 (patatin like domain 6, lysophospholipase)
- PTDSS1 (phosphatidylserine synthase 1)
- SCGB1A1 (secretoglobin family 1A member 1)
- SGMS1 (sphingomyelin synthase 1)
- SGMS2 (sphingomyelin synthase 2)

Gene list: PC(20:4(8Z,11Z,14Z,17Z)/20:4(5Z,8Z,11Z,14Z))
Link: http://www.hmdb.ca/metabolites/HMDB08476
